Organism: Rattus norvegicus
Source: Alliance of Genome Resources disease annotations
Evidence codes: IEA electronic annotation

Associated genes (1):
- Grin1 (glutamate ionotropic receptor NMDA type subunit 1): implicated via orthology, IEA based on GRIN1 (Hsa)

Disease: autosomal recessive neurodevelopmental disorder with or without hyperkinetic movements and seizures
An autosomal recessive intellectual developmental disorder characterized by severely delayed psychomotor development, severely impaired intellectual development, and involuntary movements, including stereotypic movements, spasticity, and dystonia that has material basis in homozygous mutation in the GRIN1 gene on chromosome 9q34.
Identifier: DOID:0070739
Synonyms: autosomal recessive neurodevelopmental disorder with or without hyperkinetic movements and seizures; NDHMSR; Neurodevelopmental Disorder with or without Hyperkinetic Movements and Seizures, Autosomal Recessive
Parent terms: is a autosomal recessive intellectual developmental disorder
